Organism: Danio rerio
Source: ZFIN single-gene phenotypes, by affected structure or process
Aspect: biological process

Genes whose perturbation gives this phenotype (14):
- tmie (transmembrane inner ear): (process quality) WT + MO1-tmie + MO2-tmie ZDB-PUB-080324-3
- sox10 (SRY-box transcription factor 10): (disrupted) sox10<t3/t3> ZDB-PUB-090112-20
- pi4kb (phosphatidylinositol 4-kinase, catalytic, beta): (disrupted) WT + MO1-pi4kb ZDB-PUB-201229-17
- cdh2 (cadherin 2, type 1, N-cadherin (neuronal)): (disrupted) cdh2<m117/m117> (AB) ZDB-PUB-061227-33
- ext2 (exostosin glycosyltransferase 2): (delayed) ext2<tw25e/tw25e> ZDB-PUB-220914-11
- jag1b (jagged canonical Notch ligand 1b): (decreased process quality) hm40Tg + MO6-jag1b ZDB-PUB-241210-4
- gly: (disrupted) gly<rw616/rw616> ZDB-PUB-071009-7
- eya1 (EYA transcriptional coactivator and phosphatase 1): (disrupted) eya1<tp85b/tp85b> ZDB-PUB-970210-20; (disrupted) eya1<to15b/to15b> ZDB-PUB-970210-20; (process quality) eya1<tm90b/tm90b> ZDB-PUB-041202-4
- irx1a (iroquois homeobox 1a): (disrupted) WT + MO1-irx1a ZDB-PUB-041022-7
- mir15a-1 (microRNA 15a-1): (arrested) WT + MO1-mir15a-1 ZDB-PUB-090511-8; (arrested) WT + MO2-mir15a-1 ZDB-PUB-090511-8; (arrested) WT + MO3-mir15a-1 ZDB-PUB-090511-8
- tbx1 (T-box transcription factor 1): (arrested) tbx1<tm208/tm208> ZDB-PUB-970210-20; (arrested) tbx1<tu285/tu285> ZDB-PUB-970210-20
- mir18a (microRNA 18a): (arrested) WT + MO3-mir18a ZDB-PUB-090511-8
- kif15 (kinesin family member 15): (disrupted) AB + MO2-kif15 ZDB-PUB-220405-11
- otogl (otogelin-like): (disrupted) WT + MO2-otogl ZDB-PUB-121121-14

Further genes annotated to more specific terms (8):
adgrg6, cog4, grhl2b, mafba, psmb1, psmc3, ptena, rbm24a

Phenotype: semicircular canal morphogenesis
The process in which the anatomical structures of the semicircular canals are generated and organized.
Identifier: GO:0048752
Synonyms: embryonic semicircular canal morphogenesis
Parent terms: is a tube morphogenesis; is a embryonic morphogenesis; part of inner ear morphogenesis; part of semicircular canal development
Child terms with annotated genes: semicircular canal formation (10)
